# Development of pulmonary dendritic cells and macrophage subsets

Organism: Homo sapiens
Source: Harmonizome dataset WikiPathways Pathways 2024
Set type: pathway
Association: protein-pathway associations from curated pathways
Measurement: association by literature curation

Genes (13):
- BATF3 (basic leucine zipper ATF-like transcription factor 3)
- CSF1 (colony stimulating factor 1)
- CSF2 (colony stimulating factor 2)
- FLT3LG (fms related receptor tyrosine kinase 3 ligand)
- ID2 (inhibitor of DNA binding 2)
- IKZF1 (IKAROS family zinc finger 1)
- IRF4 (interferon regulatory factor 4)
- IRF8 (interferon regulatory factor 8)
- RUNX2 (RUNX family transcription factor 2)
- SPI1 (Spi-1 proto-oncogene)
- STAT3 (signal transducer and activator of transcription 3)
- TCF4 (transcription factor 4)
- TPO (thyroid peroxidase)

Link: https://www.wikipathways.org/pathways/WP3892.html
